translation release factor complex
Bos taurus, Gene Ontology annotations

A heterodimeric complex involved in the release of a nascent polypeptide chain from a ribosome.

Identifier: GO:0018444
Synonyms: eukaryotic peptide chain release factor
Parent terms: is a protein-containing complex; part of cytoplasm
Aspect: cellular component
Evidence codes: IBA biological aspect of ancestor; IEA electronic annotation

Genes annotated directly (3):
- ETF1 (eukaryotic translation termination factor 1): part of, IBA; IEA
- GSPT1 (G1 to S phase transition 1): part of, IBA; IEA
- GSPT2 (G1 to S phase transition 2): part of, IBA
